Organism: Danio rerio
Source: Gene Ontology annotations
Aspect: molecular function
Evidence codes: IBA biological aspect of ancestor; IEA electronic annotation

Genes annotated directly (1):
- ttk (ttk protein kinase): enables, IEA; IBA

Genes annotated directly: enables, IEA (11):
dyrk1b, tnk2b, tesk1a, clk2a, tnk2a, tesk1b, dstyk, dyrk2, dyrk3, dyrk1ab, dyrk4

Further genes annotated to more specific terms (8):
map2k4a map2k4b map2k6 mtmr8 pbk rap1b si:ch211-171h4.3 si:dkey-8e10.3

GO term: protein serine/threonine/tyrosine kinase activity
Catalysis of the reactions: ATP + a protein serine = ADP + protein serine phosphate; ATP + a protein threonine = ADP + protein threonine phosphate; and ATP + a protein tyrosine = ADP + protein tyrosine phosphate.
Identifier: GO:0004712
Synonyms: dual-specificity kinase activity; dual-specificity protein kinase
Parent terms: is a protein kinase activity
Child terms with annotated genes: MAP kinase kinase activity (8)
